Organism: Homo sapiens
Source: Enrichr library GO Biological Process 2026
Set type: genes annotated to a Gene Ontology biological process
Resource: http://www.geneontology.org/

Genes (11):
FXR2 FXR1 CHRNB3 GSK3B CHRNA6 CHRNA1 FMR1 CHRNA4 CHRNA2 CHRNA3 CHRNA5

Set: Presynaptic Modulation of Chemical Synaptic Transmission (GO:0099171)
